GO term: valine sensor activity
Species: Mus musculus
Database: Gene Ontology annotations
Description: Binding to and responding, e.g. by conformational change, to changes in the cellular level of valine.
Identifier: GO:0160233
Parent terms: is a amino acid sensor activity
Aspect: molecular function
Evidence codes: IEA electronic annotation; ISO sequence orthology; ISS sequence or structural similarity

Genes annotated directly (1):
- Hdac6 (histone deacetylase 6): enables, ISS; IEA; ISO
